Organism: Homo sapiens
Source: Probes & Drugs

Targets (69):
- AAK1 (AP2 associated kinase 1): inhibitor; biochemical pActivity 6.22
- ABL1 (ABL proto-oncogene 1, non-receptor tyrosine kinase): inhibitor; biochemical pActivity 6.09
- ABL2 (ABL proto-oncogene 2, non-receptor tyrosine kinase): inhibitor; biochemical pActivity 6.49
- ATM (ATM serine/threonine kinase): inhibitor; biochemical pActivity 6.79
- AURKA (aurora kinase A): inhibitor; biochemical pActivity 6.11
- BCR (BCR activator of RhoGEF and GTPase): inhibitor; biochemical pActivity 6.47
- BMP2K (BMP2 inducible kinase): inhibitor; biochemical pActivity 6.0
- BTK (Bruton tyrosine kinase): inhibitor; biochemical pActivity 6.06
- BUB1 (BUB1 mitotic checkpoint serine/threonine kinase): inhibitor; biochemical pActivity 5.73
- CAMKK2 (calcium/calmodulin dependent protein kinase kinase 2): inhibitor; biochemical pActivity 6.03
- CDK7 (cyclin dependent kinase 7): inhibitor; biochemical pActivity 7.13
- CHEK1 (checkpoint kinase 1): inhibitor; biochemical pActivity 5.81
- CLK1 (CDC like kinase 1): inhibitor; biochemical pActivity 6.26
- CLK4 (CDC like kinase 4): inhibitor; biochemical pActivity 6.17
- CSK (C-terminal Src kinase): inhibitor; biochemical pActivity 6.06
- CSNK2A1 (casein kinase 2 alpha 1): inhibitor; biochemical pActivity 5.94
- CSNK2A2 (casein kinase 2 alpha 2): inhibitor; biochemical pActivity 5.88
- CSNK2A3 (casein kinase 2 alpha 3): inhibitor; biochemical pActivity 5.94
- EPHA1 (EPH receptor A1): inhibitor; biochemical pActivity 6.33
- EPHA2 (EPH receptor A2): inhibitor; biochemical pActivity 6.33
- EPHA4 (EPH receptor A4): inhibitor; biochemical pActivity 6.45
- EPHA5 (EPH receptor A5): inhibitor; biochemical pActivity 6.59
- EPHB1 (EPH receptor B1): inhibitor; biochemical pActivity 6.53
- EPHB2 (EPH receptor B2): inhibitor; biochemical pActivity 6.81
- EPHB3 (EPH receptor B3): inhibitor; biochemical pActivity 5.86
- EPHB4 (EPH receptor B4): inhibitor; biochemical pActivity 6.95
- ERCC2 (ERCC excision repair 2, TFIIH core complex helicase subunit): inhibitor; biochemical pActivity 7.2
- FER (FER tyrosine kinase): inhibitor; biochemical pActivity 7.16
- FGFR1 (fibroblast growth factor receptor 1): inhibitor; biochemical pActivity 5.78
- FLT4 (fms related receptor tyrosine kinase 4): inhibitor; biochemical pActivity 6.13
- FRK (fyn related Src family tyrosine kinase): inhibitor; biochemical pActivity 6.08
- GAK (cyclin G associated kinase): inhibitor; biochemical pActivity 7.09
- GSK3A (glycogen synthase kinase 3 alpha): inhibitor; biochemical pActivity 6.89
- GSK3B (glycogen synthase kinase 3 beta): inhibitor; biochemical pActivity 6.41
- HCK (HCK proto-oncogene, Src family tyrosine kinase): inhibitor; biochemical pActivity 5.97
- JAK1 (Janus kinase 1): inhibitor; biochemical pActivity 5.89
- JAK2 (Janus kinase 2): inhibitor; biochemical pActivity 6.62
- LATS1 (large tumor suppressor kinase 1): inhibitor; biochemical pActivity 5.75
- LCK (LCK proto-oncogene, Src family tyrosine kinase): inhibitor; biochemical pActivity 6.16
- MAPK14 (mitogen-activated protein kinase 14): biochemical pActivity 5.88; cellular pActivity 7.22
- MARK3 (microtubule affinity regulating kinase 3): inhibitor; biochemical pActivity 5.69
- MARK4 (microtubule affinity regulating kinase 4): inhibitor; biochemical pActivity 5.87
- NUAK1 (NUAK family kinase 1): inhibitor; biochemical pActivity 5.78
- NUAK2 (NUAK family kinase 2): inhibitor; biochemical pActivity 5.84
- PAK4 (p21 (RAC1) activated kinase 4): inhibitor; biochemical pActivity 6.18
- PAK6 (p21 (RAC1) activated kinase 6): inhibitor; biochemical pActivity 6.03
- PIP4K2C (phosphatidylinositol-5-phosphate 4-kinase type 2 gamma): inhibitor; biochemical pActivity 5.72
- PKN1 (protein kinase N1): inhibitor; biochemical pActivity 5.79
- PKN3 (protein kinase N3): inhibitor; biochemical pActivity 5.8
- PLK4 (polo like kinase 4): inhibitor; biochemical pActivity 6.27
- PRKAA1 (protein kinase AMP-activated catalytic subunit alpha 1): inhibitor; biochemical pActivity 6.36
- PRKAA2 (protein kinase AMP-activated catalytic subunit alpha 2): inhibitor; biochemical pActivity 6.0
- PRKACA (protein kinase cAMP-activated catalytic subunit alpha): inhibitor; biochemical pActivity 5.84
- PRKACB (protein kinase cAMP-activated catalytic subunit beta): inhibitor; biochemical pActivity 5.93
- PRKAG1 (protein kinase AMP-activated non-catalytic subunit gamma 1): inhibitor; biochemical pActivity 6.97
- PRKCQ (protein kinase C theta): inhibitor; biochemical pActivity 5.82
- PRKD3 (protein kinase D3): inhibitor; biochemical pActivity 5.68
- PTK2 (protein tyrosine kinase 2): inhibitor; biochemical pActivity 6.48
- PTK2B (protein tyrosine kinase 2 beta): inhibitor; biochemical pActivity 7.14
- PTK6 (protein tyrosine kinase 6): inhibitor; biochemical pActivity 6.14
- RET (ret proto-oncogene): inhibitor; biochemical pActivity 6.37
- RIPK2 (receptor interacting serine/threonine kinase 2): inhibitor; biochemical pActivity 6.01
- RPS6KA6 (ribosomal protein S6 kinase A6): inhibitor; biochemical pActivity 6.52
- SIK2 (salt inducible kinase 2): inhibitor; biochemical pActivity 6.36
- SRC (SRC proto-oncogene, non-receptor tyrosine kinase): inhibitor; biochemical pActivity 6.1
- STK10 (serine/threonine kinase 10): inhibitor; biochemical pActivity 5.72
- TNK1 (tyrosine kinase non receptor 1): inhibitor; biochemical pActivity 7.12
- TNK2 (tyrosine kinase non receptor 2): inhibitor; biochemical pActivity 7.25
- YES1 (YES proto-oncogene 1, Src family tyrosine kinase): inhibitor; biochemical pActivity 6.22

Compound: RO1154461-001
